Organism: Rattus norvegicus
Source: miEAA, GO Annotations indirect mature

microRNAs (3):
rno-miR-16-5p, rno-miR-223-3p, rno-miR-1-3p

microRNA set: cardiac muscle cell action potential (GO:0086001)
